cell motility
Caenorhabditis elegans, Gene Ontology annotations

Any process involved in the controlled self-propelled movement of a cell that results in translocation of the cell from one place to another.

Identifier: GO:0048870
Synonyms: cell locomotion; movement of a cell
Parent terms: is a cellular process
Child terms with annotated genes: cilium or flagellum-dependent cell motility (8); cell migration (113); sperm motility (14)
Aspect: biological process
Evidence codes: IBA biological aspect of ancestor; IEA electronic annotation

Genes annotated directly (2):
- gasr-8 (uncharacterized protein): involved in, IEA
- Y57G11C.1147 (Protein BRICK1): involved in, IBA

Further genes annotated to more specific terms (130):
- abi-1 (SH3 domain-containing protein)
- age-1 (Phosphatidylinositol 3-kinase age-1)
- apr-1 (Adenomatous polyposis coli protein;Adenomatous polyposis coli protein-related protein 1)
- arx-1 (Actin-related protein 3)
- arx-2 (Actin-related protein 2)
- arx-4 (putative actin-related protein 2/3 complex subunit 2)
- arx-5 (putative actin-related protein 2/3 complex subunit 3)
- arx-6 (putative actin-related protein 2/3 complex subunit 4)
- arx-7 (Actin-related protein 2/3 complex subunit 5)
- atp-2 (ATP synthase subunit beta, mitochondrial)
- B0303.7 (SH3 domain-containing protein)
- bir-1 (Chromosomal passenger complex protein bir-1)
- C03H12.1 (PITH domain-containing protein;Thioredoxin domain-containing protein)
- C09H5.7 (Serine/threonine-protein phosphatase)
- C34F6.10 (Fibronectin type-III domain-containing protein)
- C46H11.3 (putative actin-related protein 2/3 complex subunit 5)
- cam-1 (Tyrosine-protein kinase receptor cam-1)
- ccdc-55 (Nuclear speckle splicing regulatory protein 1 homolog)
- cdap-2 (SH3 domain-containing protein)
- cdh-4 (Cadherin-4)
- ced-10 (Ras-related protein ced-10)
- ced-12 (Cell death abnormality protein 12)
- ced-2 (Cell death abnormality protein 2;SH3 domain-containing protein)
- ceh-10 (Homeobox protein ceh-10)
- ceh-18 (Homeobox protein ceh-18;POU domain protein)
- cfap-20 (Cilia- and flagella-associated protein 20)
- cfz-2 (Frizzled-2)
- che-3 (Cytoplasmic dynein 2 heavy chain 1)
- cle-1 (Collagen alpha-1(XVIII) chain;Endostatin domain-containing protein;Fibronectin type-III domain-containing protein)
- cmd-1 (Calmodulin;EF-hand domain-containing protein)
- crml-1 (CARMIL pleckstrin homology domain-containing protein)
- cwn-1 (Protein Wnt-1)
- cwn-2 (Protein Wnt-2)
- dgn-1 (Dystroglycan 1)
- dhc-3 (Dynein Heavy Chain)
- dre-1 (F-box domain-containing protein;F-box protein dre-1)
- dsh-1 (DiSHevelled related)
- dsh-2 (DiSHevelled related)
- efhc-1 (DM10 domain-containing protein)
- efn-4 (Ephrin-4)
- egl-15 (Myoblast growth factor receptor egl-15;receptor protein-tyrosine kinase)
- egl-20 (Protein Wnt)
- egl-46 (Transcription factor egl-46)
- egl-5 (Homeobox protein egl-5)
- eor-1 (C2H2-type domain-containing protein;Zinc finger protein)
- epi-1 (Laminin-like protein epi-1)
- F11E6.8 (Protein kinase domain-containing protein;Serine-threonine/tyrosine-protein kinase catalytic domain-containing protein)
- F25B3.4 (Serine/threonine-protein phosphatase)
- F52H3.6 (Serine/threonine-protein phosphatase)
- fer-1 (C2 domain-containing protein;Sperm vesicle fusion protein fer-1)
- fozi-1 (Formin-homology and zinc finger domains protein 1)
- frl-1 (GBD/FH3 domain-containing protein)
- gad-1 (Gastrulation defective protein 1)
- gap-3 (Ras-GAP domain-containing protein;SH2 domain-containing protein)
- gex-2 (Cytoplasmic FMR1-interacting protein homolog)
- gex-3 (Membrane-associated protein gex-3)
- git-1 (Arf-GAP domain-containing protein)
- gon-1 (A disintegrin and metalloproteinase with thrombospondin motifs gon-1;Peptidase M12B domain-containing protein)
- gpn-1 (GlyPicaN)
- gsp-3 (Serine/threonine-protein phosphatase PP1-gamma)
- gsp-4 (Serine/threonine-protein phosphatase PP1-delta)
- ham-1 (Stork-head box protein ham-1)
- ham-2 (Zinc finger protein ham-2)
- hch-1 (Zinc metalloproteinase nas-34)
- hlh-14 (Helix-loop-helix protein 14)
- hmp-1 (Alpha-catenin-like protein hmp-1;Vinculin)
- hmp-2 (Armadillo/beta-catenin-like repeat protein;Beta-catenin-like protein hmp-2)
- hmr-1 (Cadherin-related hmr-1)
- ina-1 (Integrin alpha ina-1)
- inpp-5K (Inositol polyphosphate 5-phosphatase)
- kal-1 (WAP-type 'four-disulfide core)
- ksr-1 (Kinase suppressor of Ras A)
- lam-1 (Laminin subunit beta-1)
- lin-18 (Inactive tyrosine-protein kinase RYK)
- lin-44 (Abnormal cell lineage protein 44)
- lon-2 (LONg)
- mab-5 (Homeobox protein mab-5)
- max-2 (Serine/threonine-protein kinase max-2;non-specific serine/threonine protein kinase)
- mig-10 (Abnormal cell migration protein 10)
- mig-2 (Ras-related C3 botulinum toxin substrate 1;Signal recognition particle protein)
- mig-21 (Abnormal cell migration protein 21)
- mig-5 (Segment polarity protein dishevelled homolog mig-5)
- mig-6 (Papilin)
- mom-2 (Protein mom-2)
- mom-5 (Protein mom-5)
- nck-1 (NCK (Non-Catalytic region of tyrosine Kinase) adaptor protein family)
- nhr-67 (Nuclear hormone receptor family member nhr-67)
- nid-1 (Nidogen)
- nud-2 (Protein nud-2)
- nuo-1 (NADH dehydrogenase)
- pak-1 (Serine/threonine-protein kinase pak-1)
- pat-3 (Integrin beta pat-3)
- pezo-1 (Piezo-type mechanosensitive ion channel component 1)
- piki-1 (Phosphatidylinositol 3-kinase piki-1)
- pix-1 (SH3 domain-containing protein)
- pod-1 (Coronin-7)
- pph-1 (Serine/threonine-protein phosphatase)
- R02E12.4 (Tektin)
- rac-2 (Ras-related protein rac-2)
- rhgf-2 (DH domain-containing protein)
- rho-1 (Ras-like GTP-binding protein rhoA)
- rin-1 (Protein kinase domain-containing protein;Protein sprint;Rab-GAP TBC domain-containing protein;SH2 domain-containing protein;TLDc domain-containing protein;VPS9 domain-containing protein)
- rnf-121 (E3 ubiquitin ligase rnf-121)
- rnf-5 (E3 ubiquitin ligase rnf-5;RING finger protein 5;RING-type E3 ubiquitin transferase)
- sax-3 (Protein sax-3)
- slt-1 (Slit homolog 1 protein)
- sos-1 (Son of sevenless homolog)
- spe-10 (Palmitoyltransferase spe-10)
- spv-1 (F-BAR domain-containing protein;Spermathecal Physiology Variant)
- svh-2 (Tyrosine-protein kinase receptor svh-2)
- syd-1 (Rho GTPase-activating protein syd-1)
- T16G12.7 (Serine/threonine-protein phosphatase)
- tbx-2 (T-box protein 2)
- ten-1 (EGF-like domain-containing protein;Teneurin-1;Tox-GHH domain-containing protein)
- tin-9.2 (Mitochondrial import inner membrane translocase subunit Tim10B)
- unc-129 (BMP-like protein unc-129)
- unc-39 (Homeobox protein unc-39)
- unc-40 (Netrin receptor unc-40)
- unc-5 (Netrin receptor unc-5)
- unc-51 (Serine/threonine-protein kinase unc-51)
- unc-52 (Basement membrane proteoglycan;Basement membrane-specific heparan sulfate proteoglycan core protein;Ig-like domain-containing protein)
- unc-53 (Adapter protein unc-53;Calponin-homology (CH) domain-containing protein)
- unc-6 (Netrin unc-6)
- vab-8 (Kinesin-like protein vab-8)
- vav-1 (Protein vav;Protein vav-1)
- wsp-1 (CRIB domain-containing protein)
- wve-1 (WH2 domain-containing protein;Wiskott-Aldrich syndrome protein family member)
- Y111B2A.12 (WD_REPEATS_REGION domain-containing protein)
- Y71H2AM.12 (Ras-related protein Rab-18)
- ZK354.9 (Serine/threonine-protein phosphatase)
